Organism: Mus musculus
Source: Gene Ontology annotations
Aspect: biological process
Evidence codes: IDA direct assay

Genes annotated directly (1):
- Swap70 (SWA-70 protein): acts upstream of or within, IDA PMID:9642267

Further genes annotated to more specific terms (45):
Aicda, Atm, Batf, Bcl11b, Ccr6, Cd40lg, Cyren, Dcaf1, Dclre1c, Ercc1, Exo1, Exosc3, Exosc6, Ezh2, Foxp1, Hmgb1, Hspd1, Icosl, Lef1, Lig4, Mlh1, Msh2, Msh3, Msh6, Nbn,
Ncaph, Nfkbiz, Nhej1, Pcyt1a, Pms2, Polb, Prkdc, Rag1, Rag2, Rnf168, Rnf8, Sanbr, Smc2, Smc4, Tcf3, Tcf7, Ung, Xrcc4, Xrcc6, Yy1

GO term: somatic cell DNA recombination
Recombination occurring within or between DNA molecules in somatic cells.
Identifier: GO:0016444
Parent terms: is a DNA recombination
Child terms with annotated genes: somatic diversification of immune receptors via germline recombination within a single locus (46)
